GO term: establishment or maintenance of epithelial cell apical/basal polarity
Species: Danio rerio
Database: Gene Ontology annotations
Description: Any cellular process that results in the specification, formation or maintenance of the apicobasal polarity of an epithelial cell.
Identifier: GO:0045197
Parent terms: is a establishment or maintenance of apical/basal cell polarity
Child terms with annotated genes: establishment of epithelial cell apical/basal polarity (4); maintenance of epithelial cell apical/basal polarity (2)
Aspect: biological process
Evidence codes: IBA biological aspect of ancestor; IMP mutant phenotype

Genes annotated directly (2):
- pard3ab (par-3 family cell polarity regulator alpha, b): acts upstream of or within, IMP PMID:15081374
- pals1a (protein associated with LIN7 1, MAGUK p55 family member a): acts upstream of or within, IMP PMID:20080584 | involved in, IBA

Genes annotated directly: involved in, IBA (9):
dlg1a dlg1b dlg2 erbin lrrc7 mtcl1 pard3ba pard3bb scrib

Further genes annotated to more specific terms (5):
cdh2, cldn7b, fn1a, myo9aa, prkci
